microRNA set: GCCAAAG
Species: Arabidopsis thaliana
Database: miEAA, miRBase Seed family mature

microRNAs (6):
ath-miR399a, ath-miR399b, ath-miR399c-3p, ath-miR399d, ath-miR399e, ath-miR399f
